Distal Upper Limb Amyotrophy
Homo sapiens, Harmonizome dataset DisGeNET Gene-Disease Associations

Muscular atrophy of distal arm muscles. (Human Phenotype Ontology, HP_0007149)

Link: https://www.disgenet.org/browser/0/1/0/C4021581
Set type: disease
Association: gene-disease associations curated from genetic association studies
Measurement: genetic association by data aggregation from genome-wide association and other genetic association studies

Genes (8):
CEP126, CPLANE1, DYSF, FLNC, GAN, GJB1, INF2, MATR3
